Organism: Homo sapiens
Source: Harmonizome dataset CCLE Cell Line Gene Mutation Profiles
Set type: cell line
Association: gene-cell line associations by mutation of gene in cell line
Measurement: gene mutation by hybrid capture sequencing

Genes (80):
- AAK1 (AP2 associated kinase 1)
- ACACA (acetyl-CoA carboxylase alpha)
- ADAM17 (ADAM metallopeptidase domain 17)
- ADAM28 (ADAM metallopeptidase domain 28)
- AKAP12 (A-kinase anchoring protein 12)
- ALPK2 (alpha kinase 2)
- AURKC (aurora kinase C)
- BCR (BCR activator of RhoGEF and GTPase)
- BLM (BLM RecQ like helicase)
- BMP4 (bone morphogenetic protein 4)
- BRD2 (bromodomain containing 2)
- BUB1 (BUB1 mitotic checkpoint serine/threonine kinase)
- CDKL3 (cyclin dependent kinase like 3)
- CEP43 (centrosomal protein 43)
- CHD8 (chromodomain helicase DNA binding protein 8)
- CHL1 (cell adhesion molecule L1 like)
- CLTCL1 (clathrin heavy chain like 1)
- CNTRL (centriolin)
- COQ8A (coenzyme Q8A)
- CTBP2 (C-terminal binding protein 2)
- CXCL12 (C-X-C motif chemokine ligand 12)
- EP300 (EP300 lysine acetyltransferase)
- EPHA10 (EPH receptor A10)
- EPHA5 (EPH receptor A5)
- EPHA6 (EPH receptor A6)
- EPHA8 (EPH receptor A8)
- ETV1 (ETS variant transcription factor 1)
- FGFR3 (fibroblast growth factor receptor 3)
- FGFR4 (fibroblast growth factor receptor 4)
- FLI1 (Fli-1 proto-oncogene, ETS transcription factor)
- FLNA (filamin A)
- FN1 (fibronectin 1)
- GLI3 (GLI family zinc finger 3)
- GRIA3 (glutamate ionotropic receptor AMPA type subunit 3)
- GUCY2C (guanylate cyclase 2C)
- HDAC2 (histone deacetylase 2)
- HIF1A (hypoxia inducible factor 1 subunit alpha)
- HNF1A (HNF1 homeobox A)
- IL18BP (interleukin 18 binding protein)
- IL1B (interleukin 1 beta)
- IL1RN (interleukin 1 receptor antagonist)
- ILK (integrin linked kinase)
- ITPR2 (inositol 1,4,5-trisphosphate receptor type 2)
- JARID2 (jumonji and AT-rich interaction domain containing 2)
- KNL1 (kinetochore scaffold 1)
- MAF (MAF bZIP transcription factor)
- MAML2 (mastermind like transcriptional coactivator 2)
- MAML3 (mastermind like transcriptional coactivator 3)
- MAP3K1 (mitogen-activated protein kinase kinase kinase 1)
- MAP3K14 (mitogen-activated protein kinase kinase kinase 14)
- MARK3 (microtubule affinity regulating kinase 3)
- MECOM (MDS1 and EVI1 complex locus)
- MIEN1 (migration and invasion enhancer 1)
- NCAM1 (neural cell adhesion molecule 1)
- NCOA3 (nuclear receptor coactivator 3)
- NEK1 (NIMA related kinase 1)
- NEK3 (NIMA related kinase 3)
- NPAT (nuclear protein, coactivator of histone transcription)
- NR1H2 (nuclear receptor subfamily 1 group H member 2)
- NUDT11 (nudix hydrolase 11)
- NUMA1 (nuclear mitotic apparatus protein 1)
- PAX3 (paired box 3)
- PDK4 (pyruvate dehydrogenase kinase 4)
- PIK3C2G (phosphatidylinositol-4-phosphate 3-kinase catalytic subunit type 2 gamma)
- PIK3CA (phosphatidylinositol-4,5-bisphosphate 3-kinase catalytic subunit alpha)
- PKHD1 (PKHD1 ciliary IPT domain containing fibrocystin/polyductin)
- PRKCA (protein kinase C alpha)
- PRKDC (protein kinase, DNA-activated, catalytic subunit)
- PRKG2 (protein kinase cGMP-dependent 2)
- PTEN (phosphatase and tensin homolog)
- RBPJ (recombination signal binding protein for immunoglobulin kappa J region)
- RECQL4 (RecQ like helicase 4)
- SLC6A8 (solute carrier family 6 member 8)
- STAT6 (signal transducer and activator of transcription 6)
- STK25 (serine/threonine kinase 25)
- TAOK3 (TAO kinase 3)
- TLK1 (tousled like kinase 1)
- TTN (titin)
- ULK2 (unc-51 like autophagy activating kinase 2)
- VEGFC (vascular endothelial growth factor C)

Set: DKMG
